alpha-catenin binding
Homo sapiens, Harmonizome dataset GO Molecular Function Annotations 2015

Interacting selectively and non-covalently with the alpha subunit of the catenin complex. (Gene Ontology, GO_0045294)

Link: http://amigo.geneontology.org/amigo/term/GO:0045294
Set type: molecular function

Genes (9):
PKP3 VCL CTNNB1 AJUBA CDH2 NUMB PTPRT PKP2 JUP
